# cellular response to acetylcholine

Organism: Homo sapiens
Source: Harmonizome dataset GO Biological Process Annotations 2023
Set type: biological process
Association: gene-biological process associations from curated gene annotations
Measurement: association by literature curation

Genes (12):
- LY6G6D (lymphocyte antigen 6 family member G6D)
- CHRNB2 (cholinergic receptor nicotinic beta 2 subunit)
- ATP2B4 (ATPase plasma membrane Ca2+ transporting 4)
- LYPD1 (LY6/PLAUR domain containing 1)
- CHRND (cholinergic receptor nicotinic delta subunit)
- CHRNA7 (cholinergic receptor nicotinic alpha 7 subunit)
- ROCK2 (Rho associated coiled-coil containing protein kinase 2)
- LY6G6E (lymphocyte antigen 6 family member G6E (pseudogene))
- CHRM3 (cholinergic receptor muscarinic 3)
- SLURP2 (secreted LY6/PLAUR domain containing 2)
- CHRNA3 (cholinergic receptor nicotinic alpha 3 subunit)
- LY6H (lymphocyte antigen 6 family member H)

Link: http://amigo.geneontology.org/amigo/term/GO_1905145
